Organism: Canis lupus familiaris
Source: Gene Ontology annotations
Aspect: biological process
Evidence codes: IBA biological aspect of ancestor; IEA electronic annotation; ISS sequence or structural similarity

Genes annotated directly (2):
- CD59 (CD59 molecule): involved in, IBA; IEA
- CLU (clusterin): involved in, IEA; ISS

GO term: negative regulation of activation of membrane attack complex
Any process that stops, prevents, or reduces the frequency, rate or extent of the activation of the membrane attack complex components of the complement cascade.
Identifier: GO:0001971
Synonyms: down regulation of activation of membrane attack complex; down-regulation of activation of membrane attack complex; downregulation of activation of membrane attack complex; negative regulation of activation of MAC; negative regulation of MAC assembly; negative regulation of MAC formation
Parent terms: is a regulation of activation of membrane attack complex; is a negative regulation of complement activation
Regulates: negatively regulates activation of membrane attack complex
